omasum
Homo sapiens, Harmonizome dataset TISSUES Text-mining Tissue Protein Expression Evidence Scores

The third division of the stomach of a ruminant animal, located between the abomasum and the reticulum. (BRENDA Tissue and Enzyme Source Ontology, BTO_0000348)

Set type: tissue
Association: protein-tissue associations from automated text-mining of biomedical literature
Measurement: association by text-mining

Genes (73):
- EXOSC9 (exosome component 9)
- SLC16A1 (solute carrier family 16 member 1)
- PIMREG (PICALM interacting mitotic regulator)
- BLOC1S4 (biogenesis of lysosomal organelles complex 1 subunit 4)
- RPS23 (ribosomal protein S23)
- GLP2R (glucagon like peptide 2 receptor)
- TST (thiosulfate sulfurtransferase)
- NDUFV2 (NADH:ubiquinone oxidoreductase core subunit V2)
- GNGT1 (G protein subunit gamma transducin 1)
- FAIM2 (Fas apoptotic inhibitory molecule 2)
- SLC5A2 (solute carrier family 5 member 2)
- LBP (lipopolysaccharide binding protein)
- GALR3 (galanin receptor 3)
- TPD52 (tumor protein D52)
- GLUD2 (glutamate dehydrogenase 2)
- GAST (gastrin)
- BHLHE40 (basic helix-loop-helix family member e40)
- VIP (vasoactive intestinal peptide)
- BHLHE41 (basic helix-loop-helix family member e41)
- MGAM (maltase-glucoamylase)
- STX2 (syntaxin 2)
- NPY (neuropeptide Y)
- TAC1 (tachykinin precursor 1)
- GLUD1 (glutamate dehydrogenase 1)
- IL17C (interleukin 17C)
- CCKAR (cholecystokinin A receptor)
- SLC1A6 (solute carrier family 1 member 6)
- GALR1 (galanin receptor 1)
- SLC15A1 (solute carrier family 15 member 1)
- ACAT1 (acetyl-CoA acetyltransferase 1)
- GALR2 (galanin receptor 2)
- VIM (vimentin)
- NPS (neuropeptide S)
- PCSK1 (proprotein convertase subtilisin/kexin type 1)
- CCK (cholecystokinin)
- PTBP1 (polypyrimidine tract binding protein 1)
- SUMF2 (sulfatase modifying factor 2)
- CSN1S1 (casein alpha s1)
- WARS1 (tryptophanyl-tRNA synthetase 1)
- KIR2DL3 (killer cell immunoglobulin like receptor, two Ig domains and long cytoplasmic tail 3)
- SST (somatostatin)
- ANGPTL4 (angiopoietin like 4)
- TACR1 (tachykinin receptor 1)
- RPS19 (ribosomal protein S19)
- GPANK1 (G-patch domain and ankyrin repeats 1)
- KIR2DL1 (killer cell immunoglobulin like receptor, two Ig domains and long cytoplasmic tail 1)
- SIX1 (SIX homeobox 1)
- CPB2 (carboxypeptidase B2)
- ELAVL3 (ELAV like RNA binding protein 3)
- GLUL (glutamate-ammonia ligase)
- OCLN (occludin)
- TACR2 (tachykinin receptor 2)
- CLDN4 (claudin 4)
- PNMA2 (PNMA family member 2)
- LHCGR (luteinizing hormone/choriogonadotropin receptor)
- GAL (galanin and GMAP prepropeptide)
- CA3 (carbonic anhydrase 3)
- NR0B1 (nuclear receptor subfamily 0 group B member 1)
- GHRL (ghrelin and obestatin prepropeptide)
- STX1A (syntaxin 1A)
- MCM8 (minichromosome maintenance 8 homologous recombination repair factor)
- CCKBR (cholecystokinin B receptor)
- GHSR (growth hormone secretagogue receptor)
- ST8SIA2 (ST8 alpha-N-acetyl-neuraminide alpha-2,8-sialyltransferase 2)
- SLC1A3 (solute carrier family 1 member 3)
- SCD (stearoyl-CoA desaturase)
- LDHA (lactate dehydrogenase A)
- SYP (synaptophysin)
- GCG (glucagon)
- BSG (basigin (Ok blood group))
- CARTPT (CART prepropeptide)
- HSD11B2 (hydroxysteroid 11-beta dehydrogenase 2)
- CLDN1 (claudin 1)
